# SPONDYLOEPIMETAPHYSEAL DYSPLASIA, DI ROCCO TYPE

Organism: Homo sapiens
Source: Rat Genome Database disease ontology annotations
Evidence codes: IAGP association of genotype and phenotype

A disease characterized by short stature, joint pain, and genu varum, as well as SEMD involving primarily the hips but also affecting the wrists, hands, knees, and ankles.

Genes annotated directly (1):
- UFSP2 (UFM1 specific peptidase 2): IAGP from ClinVar; IAGP from OMIM; IAGP from ClinVar PMID:21228277; 1 more

Identifier: DOID:9002016
Synonyms: SEMDDR; spondyloepimetaphyseal dysplasia of the Di Rocco type
Parent terms: is a spondyloepimetaphyseal dysplasia
